Disease: Familial ventricular tachycardia
Species: Homo sapiens
Database: DisGeNET, all sources
UMLS: C0340485
Class: Disease or Syndrome

Score 0.3 or more (5):
RYR2, CALM1, CASQ2, GNAI2, TECRL

Score below 0.1, mostly text-mined (1):
- RYR1 (ryanodine receptor 1)
